ZNF471
Homo sapiens, miEAA, NPInter mature

microRNAs (15):
hsa-miR-190b-5p hsa-miR-940 hsa-miR-612 hsa-miR-452-3p hsa-miR-1302 hsa-miR-96-3p hsa-miR-588 hsa-miR-4298 hsa-miR-302c-3p hsa-miR-194-3p hsa-miR-509-3p hsa-miR-3128 hsa-miR-190a-5p hsa-miR-149-3p hsa-miR-1285-3p
